Disease: Diamond-Blackfan anemia 11
Species: Caenorhabditis elegans
Database: Alliance of Genome Resources disease annotations
Description: A Diamond-Blackfan anemia that has material basis in heterozygous mutation in the RPL26 gene on chromosome 17p13.1.
Identifier: DOID:0111892
Synonyms: DBA11; RPL26-related Diamond-Blackfan anemia
Parent terms: is a autosomal dominant disease; is a Diamond-Blackfan anemia
Evidence codes: IEA electronic annotation

Associated genes (1):
- rpl-26 (Large ribosomal subunit protein uL24): implicated via orthology, IEA based on RPL26 (Hsa)
